microRNA set: cellular metal ion homeostasis
Species: Homo sapiens
Database: miEAA, miRPathDB GO Biological process mature

microRNAs (11):
- hsa-miR-451a
- hsa-miR-448
- hsa-miR-206
- hsa-miR-302a-5p
- hsa-miR-126-3p
- hsa-miR-196b-5p
- hsa-miR-9-5p
- hsa-miR-125a-5p
- hsa-miR-1-3p
- hsa-miR-4670-5p
- hsa-miR-6886-3p
